Organism: Homo sapiens
Source: Enrichr library lncHUB lncRNA Co-Expression
Set type: genes whose expression correlates most with the named gene across public RNA-seq samples
Resource: https://amp.pharm.mssm.edu/lnchub/

Genes (100):
ADGRE2, AGO3, AGO4, ANKRD44, ARL17A, ARL17B, ARRDC5, ATAD5, ATG16L2, ATP6V0A2, ATXN3, BIN2, BTBD18, C11orf21, C16orf54, C20orf173, C6orf163, CARD8, CCDC200, CCDC62, CD160, CD33, CLEC12A, CNTRL, CYLC2,
DCLRE1C, DNAH1, DOCK2, DOCK8, EBLN2, EVI2B, FAM186B, FLT3, FMNL1, GAB3, GAPT, HELB, IKZF1, IL17RA, INPP5D, IQCJ, ITGA4, LILRA1, LRRC37A, LRRC37A2, MACROH2A1, MDM4, MEFV, MNDA, MS4A4E,
MYO1F, NAIP, NCKAP1L, NFE2, NKTR, NLRP12, NLRP3, NPIPB2, NPIPB3, NPIPB4, NPIPB5, NPIPB6, NPIPB8, NPIPB9, NUTM2G, PARVG, PEAK3, PLCB2, POU5F2, PROP1, PROX2, RASGRP4, RBM26, RC3H1, RGS18,
RHD, RSKR, S100Z, SIRPB2, SIRPD, SPDYE1, SPDYE16, SPDYE2, SPDYE21, SPDYE2B, SPDYE5, SPDYE6, SPDYE8, SPDYE9, SPN, TEC, TET2, TNRC6B, TSPAN16, TSSK4, USP15, WDFY2, ZNF169, ZNF808, ZNF852

Gene list: LINC01729
